# gga-miR-1628

Organism: Gallus gallus
Source: miRDB v6.0
Method: targets predicted by MirTarget, scored from 50 to 100; a score above 80 is most likely real

Predicted targets, score 80 to 90 (33):
ARHGEF26, B4GALT6, BAZ2B, BFAR, CCDC6, CCDC88A, CDH20, CLMN, COL22A1, COL8A2, DCLRE1C, EPHA7, FNBP1L, FOXK1, GIGYF2, ICOSLG, IGDCC3, LOC107053163, MIS18BP1, MTFR1, NF2, NT5M, NUDT9, OAF, PAFAH1B1,
PDGFC, SCUBE1, SLC12A7, SP3, TSPAN17, VLDLR, WASF3, ZBTB18

Predicted targets, score 90 to 100 (11):
NUFIP2, SRSF5, CD82, TSLIG3A, SEC14L1, USP31, HTR1B, GLCCI1, STOML3, LRRC47, DLEC1

Transcript models since retired from RefSeq, score 80 or more (9):
- XM_015297413
- XM_015290229
- XM_015290719
- XM_015276510
- XM_015297278
- XM_004941554
- XM_015285688
- XM_015282720
- XM_015281390
